Transcription factor: Pax5 (paired box 5)
Species: Mus musculus
Database: TransmiR v3, ChIP-seq

Level 1: binding at a predicted promoter (167):
mmu-mir-101c mmu-mir-107 mmu-mir-1191a mmu-mir-1199 mmu-mir-12178 mmu-mir-12180 mmu-mir-12181 mmu-mir-12183 mmu-mir-12185 mmu-mir-12186 mmu-mir-12187 mmu-mir-12188 mmu-mir-12191 mmu-mir-12192 mmu-mir-12193 mmu-mir-12197 mmu-mir-12201 mmu-mir-12202 mmu-mir-12205 mmu-mir-12206 mmu-mir-128-2 mmu-mir-129-1 mmu-mir-132 mmu-mir-138-2 mmu-mir-139
mmu-mir-141 mmu-mir-146b mmu-mir-1668 mmu-mir-17 mmu-mir-187 mmu-mir-18a mmu-mir-1900 mmu-mir-1907 mmu-mir-190b mmu-mir-1932 mmu-mir-1934 mmu-mir-193a mmu-mir-1941 mmu-mir-1942 mmu-mir-1945 mmu-mir-1946b mmu-mir-1953 mmu-mir-1956 mmu-mir-1963 mmu-mir-196a-1 mmu-mir-1970b mmu-mir-1970c mmu-mir-19a mmu-mir-19b-1 mmu-mir-200c
mmu-mir-203 mmu-mir-20a mmu-mir-212 mmu-mir-218-1 mmu-mir-219a-1 mmu-mir-21a mmu-mir-23a mmu-mir-24-2 mmu-mir-26a-1 mmu-mir-27a mmu-mir-2861 mmu-mir-28a mmu-mir-3057 mmu-mir-3065 mmu-mir-3074-2 mmu-mir-3083b mmu-mir-3086 mmu-mir-3088 mmu-mir-3092 mmu-mir-3100 mmu-mir-3102 mmu-mir-3105 mmu-mir-338 mmu-mir-342 mmu-mir-3473c
mmu-mir-3960 mmu-mir-3968 mmu-mir-3971 mmu-mir-466j mmu-mir-484 mmu-mir-486a mmu-mir-497b mmu-mir-505 mmu-mir-5104b mmu-mir-5119 mmu-mir-5129 mmu-mir-5135 mmu-mir-5136 mmu-mir-5615-1 mmu-mir-5620 mmu-mir-5627 mmu-mir-598 mmu-mir-6236 mmu-mir-6357 mmu-mir-6367 mmu-mir-6369 mmu-mir-6376 mmu-mir-6388 mmu-mir-6405 mmu-mir-6409
mmu-mir-6537 mmu-mir-6546 mmu-mir-674 mmu-mir-681 mmu-mir-684-2 mmu-mir-686 mmu-mir-688 mmu-mir-6896 mmu-mir-6901 mmu-mir-6906 mmu-mir-6909 mmu-mir-691 mmu-mir-6924 mmu-mir-6926 mmu-mir-6927 mmu-mir-6929 mmu-mir-6936 mmu-mir-6939 mmu-mir-695 mmu-mir-6957 mmu-mir-6977 mmu-mir-6978 mmu-mir-6982 mmu-mir-6991 mmu-mir-6995
mmu-mir-701 mmu-mir-7012 mmu-mir-702 mmu-mir-7035 mmu-mir-7040 mmu-mir-7045 mmu-mir-7055 mmu-mir-7085 mmu-mir-7086 mmu-mir-7088 mmu-mir-7091 mmu-mir-7094-2 mmu-mir-7119 mmu-mir-713 mmu-mir-718 mmu-mir-7216 mmu-mir-7220 mmu-mir-7223 mmu-mir-7227 mmu-mir-7240 mmu-mir-762 mmu-mir-7655 mmu-mir-7656 mmu-mir-7666 mmu-mir-7671
mmu-mir-7673 mmu-mir-7683 mmu-mir-7a-1 mmu-mir-7b mmu-mir-8091 mmu-mir-8099-1 mmu-mir-8099-2 mmu-mir-8105 mmu-mir-8109 mmu-mir-8111 mmu-mir-8113 mmu-mir-8119 mmu-mir-8120 mmu-mir-879 mmu-mir-9-2 mmu-mir-92a-1 mmu-mir-92b

Level 2: binding at a promoter supported by high-throughput data (410):
mmu-mir-704 mmu-mir-7024 mmu-mir-106b mmu-mir-3473d mmu-mir-29a mmu-mir-1898 mmu-mir-532 mmu-mir-6922 mmu-mir-1843b mmu-mir-1893 mmu-mir-7087 mmu-mir-7667 mmu-mir-24-1 mmu-mir-5622 mmu-mir-16-1 mmu-mir-181d mmu-mir-16-2 mmu-mir-96 mmu-mir-450a-2 mmu-mir-301a mmu-mir-5120 mmu-mir-8107 mmu-mir-7115 mmu-mir-33 mmu-mir-6905
mmu-mir-1198 mmu-mir-5114 mmu-mir-6538 mmu-mir-6942 mmu-mir-1966 mmu-mir-6951 mmu-mir-1933 mmu-mir-8108 mmu-let-7a-1 mmu-mir-6911 mmu-mir-351 mmu-mir-148a mmu-mir-29b-2 mmu-mir-3066 mmu-mir-7652 mmu-mir-692-1 mmu-mir-8106 mmu-mir-183 mmu-mir-339 mmu-mir-3112 mmu-mir-1948 mmu-mir-6935 mmu-mir-6403 mmu-let-7d mmu-mir-1967
mmu-mir-27b mmu-mir-186 mmu-mir-6993 mmu-mir-7018 mmu-mir-7008 mmu-mir-30c-1 mmu-mir-7027 mmu-mir-7081 mmu-mir-7013 mmu-mir-6769b mmu-mir-1929 mmu-mir-761 mmu-mir-6914 mmu-mir-148b mmu-mir-3569 mmu-mir-5046 mmu-mir-101a mmu-mir-7078 mmu-mir-3061 mmu-mir-5132 mmu-mir-8101 mmu-mir-455 mmu-mir-698 mmu-mir-719 mmu-mir-30c-2
mmu-mir-6970 mmu-mir-6954 mmu-mir-1943 mmu-mir-5133 mmu-mir-1927 mmu-mir-7064 mmu-mir-7022 mmu-mir-6966 mmu-mir-204 mmu-mir-7231 mmu-mir-3535 mmu-mir-7674 mmu-mir-7065 mmu-mir-1936 mmu-mir-1b mmu-mir-182 mmu-mir-1902 mmu-mir-6371 mmu-mir-326 mmu-mir-7672 mmu-mir-7037 mmu-mir-687 mmu-mir-7029 mmu-mir-3113 mmu-mir-147
mmu-mir-7654 mmu-mir-8093 mmu-mir-6971 mmu-mir-6976 mmu-mir-7237 mmu-mir-6983 mmu-mir-3087 mmu-mir-6908 mmu-mir-7067 mmu-mir-1306 mmu-mir-8092 mmu-mir-7069 mmu-mir-706 mmu-mir-449b mmu-mir-6974 mmu-mir-1190 mmu-mir-29c mmu-mir-6955 mmu-mir-7048 mmu-mir-7073 mmu-mir-6968 mmu-mir-6928 mmu-mir-191 mmu-mir-7021 mmu-mir-6925
mmu-mir-450b mmu-mir-6967-2 mmu-mir-6930 mmu-mir-6902 mmu-mir-3084-2 mmu-mir-6945 mmu-mir-6953 mmu-mir-7687 mmu-mir-7051 mmu-mir-423 mmu-mir-877 mmu-mir-1843a mmu-mir-6903 mmu-mir-378a mmu-mir-6345 mmu-mir-7020 mmu-mir-3097 mmu-mir-181c mmu-mir-5104 mmu-mir-5101 mmu-mir-7071 mmu-mir-503 mmu-mir-449a mmu-mir-103-2 mmu-mir-6956
mmu-mir-693 mmu-mir-5123 mmu-mir-7032 mmu-mir-128-1 mmu-mir-5113 mmu-mir-8112 mmu-mir-6997 mmu-mir-1931 mmu-mir-15b mmu-mir-7030 mmu-mir-6335 mmu-mir-8094 mmu-mir-32 mmu-mir-6898 mmu-mir-7219 mmu-mir-6933 mmu-mir-151 mmu-mir-7214 mmu-mir-7648 mmu-mir-7647 mmu-mir-6418 mmu-mir-6943 mmu-mir-3103 mmu-mir-6986 mmu-mir-1957a
mmu-mir-3473a mmu-mir-542 mmu-mir-6921 mmu-mir-7038 mmu-mir-6920 mmu-mir-7077 mmu-mir-6907 mmu-mir-6917 mmu-mir-7238 mmu-mir-7212 mmu-mir-760 mmu-mir-6952 mmu-mir-676 mmu-mir-872 mmu-mir-3077 mmu-mir-6407 mmu-mir-1892 mmu-mir-331 mmu-mir-6990 mmu-mir-6996 mmu-mir-1962 mmu-mir-546 mmu-mir-6985 mmu-mir-6948 mmu-mir-1938
mmu-mir-7023 mmu-mir-7092 mmu-mir-15a mmu-mir-340 mmu-mir-6916 mmu-mir-3064 mmu-mir-7116 mmu-mir-93 mmu-mir-30e mmu-mir-6374 mmu-mir-7039 mmu-mir-3058 mmu-mir-8102 mmu-mir-709 mmu-mir-7650 mmu-mir-6539 mmu-mir-450a-1 mmu-mir-210 mmu-mir-7053 mmu-mir-7675 mmu-mir-7019 mmu-mir-3075 mmu-mir-7028 mmu-mir-7079 mmu-mir-7578
mmu-mir-6900 mmu-mir-3108 mmu-mir-7017 mmu-mir-7651 mmu-mir-3069 mmu-mir-7224 mmu-mir-3060 mmu-mir-30d mmu-mir-3067 mmu-mir-7670 mmu-mir-1894 mmu-mir-322 mmu-mir-3062 mmu-mir-678 mmu-mir-5106 mmu-mir-7068 mmu-mir-7036b mmu-mir-5100 mmu-mir-700 mmu-mir-1930 mmu-mir-7042 mmu-mir-501 mmu-mir-7661 mmu-mir-3101 mmu-mir-7658
mmu-mir-1291 mmu-mir-7015 mmu-mir-103-1 mmu-mir-6958 mmu-mir-181a-1 mmu-mir-8097 mmu-mir-6964 mmu-mir-6940 mmu-mir-7031 mmu-mir-9769 mmu-mir-7665 mmu-mir-7003 mmu-mir-7677 mmu-mir-1958 mmu-mir-1839 mmu-mir-6965 mmu-mir-219b mmu-mir-31 mmu-mir-5618 mmu-mir-7043 mmu-mir-664 mmu-mir-8098 mmu-mir-1955 mmu-mir-3084-1 mmu-mir-6989
mmu-mir-425 mmu-mir-6387 mmu-mir-3098 mmu-mir-6541 mmu-mir-6994 mmu-mir-5130 mmu-mir-7033 mmu-mir-5623 mmu-mir-744 mmu-mir-7006 mmu-mir-5098 mmu-mir-707 mmu-mir-7117 mmu-mir-6967-1 mmu-mir-343 mmu-mir-7016 mmu-mir-3076 mmu-mir-6897 mmu-mir-6975 mmu-mir-6912 mmu-mir-142a mmu-mir-101b mmu-mir-721 mmu-mir-7662 mmu-mir-1249
mmu-mir-362 mmu-mir-7058 mmu-mir-3068 mmu-mir-8114 mmu-mir-574 mmu-mir-8100 mmu-mir-6987 mmu-mir-1192 mmu-mir-3618 mmu-mir-7669 mmu-mir-671 mmu-mir-98 mmu-mir-26b mmu-let-7g mmu-mir-3473e mmu-mir-7659 mmu-mir-345 mmu-mir-29b-1 mmu-mir-155 mmu-mir-26a-2 mmu-mir-3473g mmu-mir-7061 mmu-mir-219c mmu-mir-6931 mmu-mir-7049
mmu-mir-6399 mmu-mir-5122 mmu-mir-7083 mmu-mir-677 mmu-mir-7052 mmu-mir-6979 mmu-mir-6946 mmu-mir-6391 mmu-mir-6999 mmu-mir-6932 mmu-mir-5125 mmu-mir-6962 mmu-mir-30a mmu-mir-5128 mmu-mir-7060 mmu-mir-3095 mmu-mir-7054 mmu-mir-697 mmu-mir-8095 mmu-mir-7089 mmu-mir-5619 mmu-mir-324 mmu-let-7i mmu-mir-3572 mmu-mir-6988
mmu-mir-1960 mmu-mir-6904 mmu-mir-153 mmu-mir-5621 mmu-mir-705 mmu-mir-1951 mmu-mir-3082 mmu-mir-6516 mmu-mir-7082 mmu-mir-181b-1 mmu-mir-6899 mmu-mir-3104 mmu-mir-7001 mmu-mir-7026 mmu-mir-6960 mmu-mir-7075 mmu-mir-6913 mmu-mir-7074 mmu-mir-6998 mmu-mir-7090 mmu-mir-6992 mmu-mir-5121 mmu-mir-7063 mmu-mir-5131 mmu-mir-7664
mmu-mir-3474 mmu-mir-6937 mmu-mir-6915 mmu-mir-7682 mmu-mir-5616 mmu-let-7f-2 mmu-mir-500 mmu-mir-7663 mmu-mir-350 mmu-mir-1982 mmu-mir-8118 mmu-mir-3094 mmu-mir-5624 mmu-mir-3091 mmu-mir-6910 mmu-mir-6359 mmu-mir-22 mmu-mir-5134 mmu-mir-1947 mmu-mir-7009 mmu-mir-207 mmu-let-7f-1 mmu-mir-23b mmu-mir-5710 mmu-mir-5116
mmu-mir-449c mmu-mir-491 mmu-mir-6959 mmu-mir-7034 mmu-mir-320 mmu-mir-1950 mmu-mir-1949 mmu-mir-188 mmu-mir-185 mmu-mir-25
